Organism: Rattus norvegicus
Source: Gene Ontology annotations
Aspect: molecular function
Evidence codes: IBA biological aspect of ancestor; IDA direct assay; IEA electronic annotation; ISO sequence orthology

Genes annotated directly (3):
- Aars1 (alanyl-tRNA synthetase 1): enables, IDA PMID:2040280; IEA; IBA; ISO
- Aars2 (alanyl-tRNA synthetase 2, mitochondrial): enables, IEA; IBA; ISO
- Aarsd1 (alanyl-tRNA synthetase domain containing 1): enables, IEA

GO term: alanine-tRNA ligase activity
Catalysis of the reaction: ATP + L-alanine + tRNA(Ala) = AMP + diphosphate + L-alanyl-tRNA(Ala).
Identifier: GO:0004813
Synonyms: alanyl-tRNA synthetase activity
Parent terms: is a aminoacyl-tRNA ligase activity
